GO0035455 response to interferon alpha
Homo sapiens, miEAA, miRWalk GO mature

microRNAs (11):
- hsa-miR-106b-5p
- hsa-miR-130a-3p
- hsa-miR-141-3p
- hsa-miR-146a-5p
- hsa-miR-200a-3p
- hsa-miR-200b-3p
- hsa-miR-200c-3p
- hsa-miR-26b-5p
- hsa-miR-335-5p
- hsa-miR-429
- hsa-miR-484
